collagen catabolic process
Drosophila melanogaster, Gene Ontology annotations

The proteolytic chemical reactions and pathways resulting in the breakdown of collagen in the extracellular matrix, usually carried out by proteases secreted by nearby cells.

Identifier: GO:0030574
Synonyms: collagen breakdown; collagen catabolism; collagen degradation
Parent terms: is a catabolic process; is a collagen metabolic process
Aspect: biological process
Evidence codes: IBA biological aspect of ancestor

Genes annotated directly (2):
- Mmp1 (Matrix metalloproteinase 1): involved in, IBA
- Mmp2 (Matrix metalloproteinase 2): involved in, IBA
